Organism: Homo sapiens
Source: DISEASES (Jensen lab), knowledge channel; confidence from 1 to 5

Genes annotated directly: confidence 5, MedlinePlus (7):
APC, GNAS, MC2R, MEN1, PDE11A, FH, ARMC5

Further genes annotated to more specific terms (6):
BSND CLCNKA CLCNKB KCNJ1 MAGED2 SLC12A1

Term: primary hyperaldosteronism
An adrenal gland hyperfunction disease that results in the overproduction of aldosterone by the adrenal glands.
Identifier: DOID:446
Synonyms: aldosteronism; hyperaldosteronism; primary aldosteronism
Parent terms: is a adrenal gland hyperfunction
Child terms with annotated genes: ACTH-independent macronodular adrenal hyperplasia (7); Bartter disease (6)
